Gene set: LINC02556
Species: Homo sapiens
Database: Enrichr library lncHUB lncRNA Co-Expression
Set type: genes whose expression correlates most with the named gene across public RNA-seq samples
Resource: https://amp.pharm.mssm.edu/lnchub/

Genes (100):
NFE2 SETD5 SRGAP3 CSF3R CLASP2 ADAM22 CCDC88A RAB44 NPIPB9 ATG13 ZBTB16 TUT4 GALNT13 MEGF11 TCF12 GRIA3 ZNF70 DSCAM LRRC37B APC2 PHF21A SPACDR SIK3 FCHSD2 NPIPB8
TNR KIF1B PROX2 SHISA7 AGO4 DSCAML1 BCR ELMO1 SMOC1 SPECC1L MYO16 VIPR2 SPATA46 RFX7 OPHN1 NCAM1 TSPOAP1 MTMR3 SOX8 USP49 CRAMP1 SPDYE8 LINC03043 SF1 ARMC5
NUTM2E ICA1L CELF2 OLIG2 MAP2 ATG16L2 LINGO3 NUTM2B DGKG PRSS57 TSSK3 AGO3 ZNF445 WDFY2 DENND5A MTSS2 NUTM2A DISP3 SCN3A CABIN1 GRIK4 ARHGEF6 ZMIZ1 GRIK2 PIKFYVE
FAM168A ZNF660 MPO NUTM2D FAM193A ZNF609 YLPM1 ZNF333 BTBD18 RNF24 CDH20 RASGRP2 PHLPP1 SPEN SCAPER ARMH1 RFTN2 SEC31B C20orf203 CLCN6 KMT2A GPR75 TSSK4 GRIA4 NPIPB6
